Organism: Homo sapiens
Source: KEA3, BioGRID 2021 library
Content: binding partners from BioGRID

Interacting proteins (41):
ACTC1, AMBRA1, ATOH1, BAG3, BICD2, BIRC3, CAP1, CHEK1, CSN2, DYNLL1, DYNLL2, EFTUD2, EGLN3, GABARAPL1, GABARAPL2, H1-5, HNRNPL, HSCB, HSP90AA1, HUWE1, MAFF, MAP1LC3A, MCM5, MDM2, MED4,
MYC, NEK6, NEK7, NEK8, NSMAF, NTRK1, PLEKHA4, PPP1CA, RAN, REPIN1, RNF19B, SPDL1, SSRP1, TTN, TUBA1C, XPO1

Kinase: NEK9 (NIMA related kinase 9)
